GO term: regulation of anoikis
Species: Homo sapiens
Database: Gene Ontology annotations
Description: Any process that modulates the frequency, rate or extent of anoikis.
Identifier: GO:2000209
Synonyms: regulation of detachment induced cell death; regulation of suspension induced apoptosis
Parent terms: is a regulation of apoptotic process
Regulates: regulates anoikis
Child terms with annotated genes: positive regulation of anoikis (6); negative regulation of anoikis (18)
Aspect: biological process
Evidence codes: IDA direct assay

Genes annotated directly (1):
- ANKRD13C (ankyrin repeat domain 13C): involved in, IDA PMID:20959461

Further genes annotated to more specific terms (23):
SIK1, CEACAM6, NTRK2, PTK2, ZNF304, SRC, TLE5, PIK3CA, ITGA5, NOTCH1, BCL2, PIK3R3, CEACAM5, PTRH2, BCL2L1, MYBBP1A, CAV1, CRYBA1, SNAI2, ITGB1, TLE1, MCL1, BRMS1
